GO term: Gly-tRNA(Ala) deacylase activity
Species: Pseudomonas aeruginosa PAO1
Database: Gene Ontology annotations
Description: Catalysis of the reaction: glycyl-tRNA(Ala) + H2O = tRNA(Ala) + glycine + H+.
Identifier: GO:0106026
Parent terms: is a aminoacyl-tRNA deacylase activity
Aspect: molecular function
Evidence codes: IEA electronic annotation

Genes annotated directly (1):
- PA5079 (D-tyrosyl-tRNA(Tyr) deacylase): enables, IEA
